Familial Colorectal Cancer Type X
Homo sapiens, DisGeNET, all sources

UMLS: C3896578
Class: Neoplastic Process

Score 0.3 or more (3):
RPS20, BMPR1A, SEMA4A

Score below 0.1, mostly text-mined (11):
BRAF, BRCA2, MLH1, MRC1, MSH2, CTNNB1, MSH6, KRAS, PMS2, GALNT12, SETD6
